GO term: inner mitochondrial membrane organization
Species: Xenopus laevis
Database: Gene Ontology annotations
Description: A process that is carried out at the cellular level which results in the assembly, arrangement of constituent parts, or disassembly of the mitochondrial inner membrane.
Identifier: GO:0007007
Synonyms: inner mitochondrial membrane organisation; mitochondrial inner membrane organization
Parent terms: is a mitochondrial membrane organization
Child terms with annotated genes: cristae formation (8); protein insertion into mitochondrial inner membrane (5)
Aspect: biological process
Evidence codes: ISS sequence or structural similarity

Genes annotated directly (2):
- cibar1.L (CBY1 interacting BAR domain containing 1 L homeolog): acts upstream of or within, ISS
- cibar1.S (CBY1 interacting BAR domain containing 1 S homeolog): acts upstream of or within, ISS

Further genes annotated to more specific terms (13):
agk.S, apoo.L, apool.L, chchd6.L, chchd6.S, dnajc11.L, samm50.L, samm50.S, timm10.L, timm10.S, timm22.S, timm9.L, uqcc3.L
